negative regulation of bicellular tight junction assembly (GO:1903347)
Homo sapiens, miEAA, GO Annotations indirect mature

microRNAs (70):
hsa-miR-124-3p, hsa-miR-125b-5p, hsa-miR-126-3p, hsa-miR-1277-5p, hsa-miR-130a-3p, hsa-miR-135a-5p, hsa-miR-138-5p, hsa-miR-139-5p, hsa-miR-142-3p, hsa-miR-143-3p, hsa-miR-144-5p, hsa-miR-145-5p, hsa-miR-1468-3p, hsa-miR-146a-5p, hsa-miR-148a-3p, hsa-miR-148b-3p, hsa-miR-151a-3p, hsa-miR-17-5p, hsa-miR-187-3p, hsa-miR-190a-3p, hsa-miR-199a-5p, hsa-miR-19a-3p, hsa-miR-200b-3p, hsa-miR-200c-3p, hsa-miR-203a-3p,
hsa-miR-218-5p, hsa-miR-24-3p, hsa-miR-300, hsa-miR-30a-5p, hsa-miR-30b-5p, hsa-miR-30c-5p, hsa-miR-30d-5p, hsa-miR-30e-5p, hsa-miR-335-5p, hsa-miR-340-5p, hsa-miR-34a-5p, hsa-miR-3688-3p, hsa-miR-379-3p, hsa-miR-380-3p, hsa-miR-411-3p, hsa-miR-4455, hsa-miR-4495, hsa-miR-451a, hsa-miR-452-5p, hsa-miR-4662a-5p, hsa-miR-4753-5p, hsa-miR-4789-5p, hsa-miR-497-5p, hsa-miR-5007-3p, hsa-miR-5011-5p,
hsa-miR-503-5p, hsa-miR-506-3p, hsa-miR-5093, hsa-miR-511-3p, hsa-miR-515-5p, hsa-miR-519d-5p, hsa-miR-519e-5p, hsa-miR-548aj-5p, hsa-miR-548aw, hsa-miR-548f-5p, hsa-miR-548g-5p, hsa-miR-548x-5p, hsa-miR-5695, hsa-miR-574-5p, hsa-miR-584-3p, hsa-miR-584-5p, hsa-miR-625-3p, hsa-miR-6507-5p, hsa-miR-6768-3p, hsa-miR-6867-5p
